Pathway: Negative regulators of RIG-I MDA5 signaling
Species: Rattus norvegicus
Database: Reactome, Enrichment Map gene sets
Identifier: 10185799
Note: members projected from human orthologs

Genes (14):
- Ubb (ubiquitin B)
- Tax1bp1 (Tax1 binding protein 1)
- Ubc (ubiquitin C)
- Tbk1 (TANK-binding kinase 1)
- Rps27a (ribosomal protein S27a)
- Ikbke (inhibitor of nuclear factor kappa B kinase subunit epsilon)
- Cyld (CYLD lysine 63 deubiquitinase)
- Tnfaip3 (TNF alpha induced protein 3)
- Ubbl1 (ubiquitin B like 1)
- Nlrx1 (NLR family member X1)
- Irf3 (interferon regulatory factor 3)
- Rig1 (RNA sensor RIG-1)
- Mavs (mitochondrial antiviral signaling protein)
- Pin1 (peptidylprolyl cis/trans isomerase, NIMA-interacting 1)
